Kinase: MAP3K10 (mitogen-activated protein kinase kinase kinase 10)
Species: Homo sapiens
Database: KEA3, PIPs library
Content: binding partners predicted by PIPs

Interacting proteins (19):
- EFNA1 (ephrin A1)
- EFNA2 (ephrin A2)
- EFNA3 (ephrin A3)
- FOS (Fos proto-oncogene, AP-1 transcription factor subunit)
- FOSL2 (FOS like 2, AP-1 transcription factor subunit)
- GGA3 (golgi associated, gamma adaptin ear containing, ARF binding protein 3)
- HGS (hepatocyte growth factor-regulated tyrosine kinase substrate)
- KIF17 (kinesin family member 17)
- KIF3A (kinesin family member 3A)
- KIF3B (kinesin family member 3B)
- KIF3C (kinesin family member 3C)
- MAP2K2 (mitogen-activated protein kinase kinase 2)
- MAP3K13 (mitogen-activated protein kinase kinase kinase 13)
- MAP4K3 (mitogen-activated protein kinase kinase kinase kinase 3)
- RAC2 (Rac family small GTPase 2)
- RAC3 (Rac family small GTPase 3)
- SPAG9 (sperm associated antigen 9)
- TXK (TXK tyrosine kinase)
- ZAP70 (zeta chain of T cell receptor associated protein kinase 70)
